microRNA set: CLTB
Species: Homo sapiens
Database: miEAA, miRTarBase mature

microRNAs (5):
hsa-miR-329-3p, hsa-miR-330-3p, hsa-miR-34a-5p, hsa-miR-362-3p, hsa-miR-4503
